# r7 part of trigeminal transition zone

Organism: Mus musculus
Source: Enrichr library Allen Brain Atlas
Set type: genes expressed above or below the brain average in a brain structure
Resource: http://www.brain-map.org/

Up-regulated or higher (301):
Alkbh6, Ocel1, Vsx1, Cfap52, Fam171a2, Gpr183, Slbp, Aspg, Lrp3, Ccdc68, Mogs, Gp6, Adamts5, G6pc2, Pkp1, Crygn, Rhof, Rfk, Lsm1, Cep290, Rab32, Pappa, Hoxc10, Trarg1, Rnaseh2a,
Acsm5, Tbc1d16, Ccl4, Phox2b, Efemp2, Kctd15, Cblif, Dis3, Nr1h2, Cavin1, Tmem160, Sftpc, Traf1, Eci2, Gsc, Rin2, Paip2b, Fgd1, Spata9, Rpp14, Vsig10l, Nfe2l2, Ipo8, Fbxo5, Ehmt2,
Spast, Prmt1, Tmx3, Dmrt3, Ghrh, Lrriq3, Fam169a, Pus7l, Mrpl10, Tagln2, Gem, Adamts17, LOC390937, Cpvl, Gpr137, Glis2, Aanat, Serpina12, Lgals1, Ncoa7, Idua, Pfdn2, P2ry2, Adam7, Siglecl1,
Dcaf15, Wdfy4, F13b, Tmem80, Flnc, Gmnn, Nkrf, Mrpl20, KIAA0586, Zfp511, Zdhhc1, Jakmip2, Septin14, Nt5c1b, Alms1, Cd151, Tacr2, Hspb2, Dusp22, Neurog3, Ccna2, Il7, Lrrtm2, Mvk, Bcl7b,
Spint4, Mme, Urb2, Lysmd1, Sec14l4, Gucy2d, Utp6, Pdilt, Ino80d, Glra4, Il18bp, Fam120b, Nod1, Kcnj13, Lsm4, Atoh1, Cpne1, Pik3cg, Fgf21, Vac14, Krt13, Wdr81, Cenpl, Rwdd2a, Saxo6,
Mto1, Alkbh4, Scamp1, S1pr2, Gmpr, C5ORF47, Zbtb1, Nipal1, Oas1b, Mrps22, Tyw2, Chrnb1, C9ORF173, Lsg1, Hmx1, Adamts3, Mfsd1, Ankrd9, Tnfsf14, Tpra1, Rbm11, MAGEA11, Golt1a, Dnajc25, Tmem86b,
Sgcd, Rpp30, Sit1, Sgca, Acr, Tas1r3, C3ORF20, Gpsm1, Myo1a, Dcun1d4, Cox11, Oaz2, Msh2, Mettl14, Nxph4, Bcl2, Kcnq4, C15ORF43, Sigmar1, Kdelr2, Bbs7, Bcam, Sfr1, Eif4b, Ucp1,
Rab9, Rfc1, Kbtbd3, Galr2, Wdr5b, Evi2a, Pilra, Smad6, Cdx2, Gpr63, Mat1a, Kcnmb1, Tti2, Trex2, Zmym1, Dusp28, Zfp37, Calcb, Itgax, Tm2d1, Ess2, Pstpip2, Erbb3, Mmgt1, KIAA0430,
Senp5, Ogg1, Hjv, Naxe, Caprin1, B3gnt7, Clcn6, Qtrt2, Creb3l2, Trim72, Vwa2, Pex14, Mphosph9, Ooep, Agps, Mrgprd, Cast, Mfsd8, Polm, S100g, Thnsl1, Comtd1, Sowahd, Casp14, Or13g1,
ZNF519, Gdf3, Tbc1d2, Scaper, Med4, Fdxr, Itpr3, C11ORF73, Cdkl4, Syt3, Lpcat2, Zc3hav1l, Wdr4, Tsks, Usp48, Dok3, Col14a1, Tmem81, ZNF764, Ppl, Ttk, Castor1, SERPINA3, Micall2, Epc2,
Siah3, Ceacam19, Gpr157, Twsg1, Tnk2, Rarres1, Irak1bp1, Pigo, Dhrs13, Tnni1, Tekt5, Slc44a3, Pax8, Cdk2ap1, OR11A1, Lss, Mrpl39, Pcyox1l, Stk35, Ccdc42, Lsm3, Dgat1, Hoxa2, TRIM6-TRIM34, Ninj1,
Cidec, Bcar1, Ubr1, Creb3l1, Gne, Htra3, Elmod2, Nup54, Stbd1, Steap4, N4bp2, Tigd3, Hspb1, Gbx2, Fam199x, ZNF444, Lipi, Mrps35, Ddx51, Dscc1, Popdc3, Adam9, Tmprss5, Khk, Wnt10b,
Mrpl12

Down-regulated or lower (300):
C8ORF76, Polr3f, Mmp12, Prr14, Ccdc27, Gdf2, Diaph3, Cpne5, Syce2, Cldn18, C11ORF91, Zfp92, Col8a1, Zfp641, Zxdc, Gsx1, Ubxn10, Cabyr, Fbxw4, Lrit1, Fcgr2b, Prpf40b, Crisp1, Gda, Slc39a1,
Ifit1bl2, Adnp2, Tspan15, Rnf144a, Agbl5, C9ORF43, Nsmce4a, Zfp36, Ccng1, Banf2, Chd1, Dpep2, Rpp25, Spint1, Fermt1, Morc4, Gpr132, Slc9a5, Gstm1, C10ORF32, Rgma, Agr2, Ces4a, AKR1C4, Hus1,
C1QTNF9B, Ring1, Eif4ebp1, Lrrc3b, Ube2t, Grip1, C20ORF141, Doc2a, Tnfsf4, ZNF644, Cyyr1, Fmnl3, Lrrc8d, Mttp, C1ORF54, Nt5c, Maob, Cnot6l, Cdc42ep2, Zkscan17, Tmem164, Anapc16, Myom3, Nipal2, Casp7,
Akt2, Tbc1d21, Lzic, Mtif2, Pdx1, Tent5b, Micos10, Xcl1, Dsg4, Fancl, Alox12, Erg, Pcca, Alg3, Klk12, Eya2, Tspyl1, C3ORF52, Slc4a1ap, Syt5, Ucma, Ncoa3, Irf7, Trpc7, Gucy2f,
Psmb10, Cnga4, Mrpl14, Itgb6, Matn4, Gmeb1, Lama4, Nlrp2, Thsd1, Omp, Gpc4, Farp2, Serpinb13, Cyp7b1, As3mt, Wnt6, Cimap1a, Mdm4, Opn1mw, Krtcap3, Cyp17a1, Sh3kbp1, Txndc2, Alkbh7, Cys1,
Gprc6a, Eef1g, Cybb, Pabpc4l, Tagap, Hpcal4, Icos, Zc3h10, Prrc1, C21ORF62, Sap30bp, Shisa2, Cxcl12, Ccdc28a, Or52i2, Bcl9, Agr3, Vwa3a, Selenov, Bex4, Sergef, Nt5dc3, Dapp1, Sar1a, Lrrc10,
Scml4, Msl1, Igfbp1, Myod1, Scarf1, Wt1, Trpc3, Fndc8, Gas2l1, Kcne3, Cilk1, Cnpy4, Xpo1, Dnase1l3, MRGPRX4, Acox1, Smad2, Nubp2, Pon2, Pcdha2, Fgf3, Smagp, Slc1a3, Clnk, Capsl,
Nr2f1, Frmpd2, Tlcd2, Klk7, Tsga13, Slc6a20b, Snx33, Chlsn, Zbtb8b, Tnfsf15, Gpr4, Pprc1, Klf6, Sema4c, Cwf19l1, SLCO6A1, Ccnyl1, Wdr5, Cdc6, Armc5, Guca1a, Mast3, Zdhhc12, Rdh5, Rnase13,
Lmbrd1, Smtnl2, Xrcc4, Ly6g6c, Stxbp2, Commd2, Fsd1l, Tmem236, Tmem95, Slc12a7, C17ORF98, Ferry3, Slc25a35, Ptk2, Dnajc4, Slc66a1, Tmem52, Sap130, Gnpnat1, Gata3, Fxyd1, COMMD3-BMI1, Cyp11a1, OR4C45, Gpr55,
Rhobtb2, Apol6, Atpsckmt, Cdk5rap3, Ssbp1, Cnih3, Xrra1, Awat1, Cbr4, Zbtb2, Drc10, C6ORF141, Wipf1, Lcn10, Sema3g, Slc23a1, Srpk3, Fcsk, Wfdc1, Zbtb8a, Gtf3a, Ankrd44, Rin1, Gast, C16ORF78,
Toe1, Slc30a1, Snai3, Ptpn7, Kcng3, Styxl2, Mcfd2, LOC730159, Slc26a7, Ptcra, Oxgr1, Tsku, CXORF66, Ankk1, Parp8, Tfap2d, Tgfb1, Epor, Rhbdl1, Hpdl, Igsf1, Zfp3, Trappc9, Mcm3, Prox1,
Ugt2a2, Tdp1, Tmem179b, Xylt2, Tmem119, Unc5d, Cldn8, Fancc, Fshr, Garin1b, ZNF7, Lipc, Znrf4, Ccbe1, Adsl, Zdhhc18, Nr2c2, Spata2, Osgep, Ftsj3, Efcab5, Llgl2, Tpsg1, Cog8, Dcdc5
